Insertion of tail-anchored proteins into the endoplasmic reticulum membrane
Homo sapiens, miEAA, miRPathDB Reactome mature

microRNAs (3):
hsa-miR-206, hsa-miR-3680-5p, hsa-miR-5590-5p
